Organism: Homo sapiens
Source: Enrichr library DisGeNET
Set type: genes associated with a disease
Resource: https://www.disgenet.org

Genes (75):
- NT5C2 (5'-nucleotidase, cytosolic II)
- CNR1 (cannabinoid receptor 1)
- PDIK1L (PDLIM1 interacting kinase 1 like)
- CNR2 (cannabinoid receptor 2)
- CDK5 (cyclin dependent kinase 5)
- MDH2 (malate dehydrogenase 2)
- ATPSCKMT (ATP synthase c subunit lysine N-methyltransferase)
- TBCA (tubulin folding cofactor A)
- P2RX7 (purinergic receptor P2X 7)
- OPRM1 (opioid receptor mu 1)
- PDE4D (phosphodiesterase 4D)
- APP (amyloid beta precursor protein)
- IL1B (interleukin 1 beta)
- MAPK14 (mitogen-activated protein kinase 14)
- BRS3 (bombesin receptor subtype 3)
- TRPA1 (transient receptor potential cation channel subfamily A member 1)
- COX5A (cytochrome c oxidase subunit 5A)
- TAC1 (tachykinin precursor 1)
- TRPV1 (transient receptor potential cation channel subfamily V member 1)
- F2RL1 (F2R like trypsin receptor 1)
- GRK2 (G protein-coupled receptor kinase 2)
- IL6 (interleukin 6)
- BDKRB1 (bradykinin receptor B1)
- COX8A (cytochrome c oxidase subunit 8A)
- MCF2L2 (MCF.2 cell line derived transforming sequence-like 2)
- TET3 (tet methylcytosine dioxygenase 3)
- TLR4 (toll like receptor 4)
- TRPV4 (transient receptor potential cation channel subfamily V member 4)
- CXCR6 (C-X-C motif chemokine receptor 6)
- SLC52A1 (solute carrier family 52 member 1)
- ADRA2B (adrenoceptor alpha 2B)
- GPR42 (G protein-coupled receptor 42)
- SSTR4 (somatostatin receptor 4)
- PTGES (prostaglandin E synthase)
- LPAR2 (lysophosphatidic acid receptor 2)
- AVPR1A (arginine vasopressin receptor 1A)
- DMP1 (dentin matrix acidic phosphoprotein 1)
- NFE2L2 (NFE2 like bZIP transcription factor 2)
- PKLR (pyruvate kinase L/R)
- CRH (corticotropin releasing hormone)
- STX8 (syntaxin 8)
- NGF (nerve growth factor)
- MC1R (melanocortin 1 receptor)
- MT-CO2 (mitochondrially encoded cytochrome c oxidase II)
- CPOX (coproporphyrinogen oxidase)
- USP5 (ubiquitin specific peptidase 5)
- PTPN5 (protein tyrosine phosphatase non-receptor type 5)
- ACKR3 (atypical chemokine receptor 3)
- S100A9 (S100 calcium binding protein A9)
- SIGMAR1 (sigma receptor chaperone 1)
- PTGS2 (prostaglandin-endoperoxide synthase 2)
- CTSS (cathepsin S)
- P2RX4 (purinergic receptor P2X 4)
- MIR219A1 (microRNA 219a-1)
- MIR134 (microRNA 134)
- PTGER3 (prostaglandin E receptor 3)
- GNE (glucosamine (UDP-N-acetyl)-2-epimerase/N-acetylmannosamine kinase)
- ASIC3 (acid sensing ion channel subunit 3)
- P2RX3 (purinergic receptor P2X 3)
- NR1I2 (nuclear receptor subfamily 1 group I member 2)
- PPP1R9B (protein phosphatase 1 regulatory subunit 9B)
- CCT5 (chaperonin containing TCP1 subunit 5)
- TNF (tumor necrosis factor)
- EDNRA (endothelin receptor type A)
- EIF2AK2 (eukaryotic translation initiation factor 2 alpha kinase 2)
- ADRA1A (adrenoceptor alpha 1A)
- PTGER4 (prostaglandin E receptor 4)
- PRKG1 (protein kinase cGMP-dependent 1)
- CALCA (calcitonin related polypeptide alpha)
- COMT (catechol-O-methyltransferase)
- P2RY12 (purinergic receptor P2Y12)
- GABPA (GA binding protein transcription factor subunit alpha)
- NTRK1 (neurotrophic receptor tyrosine kinase 1)
- PRRT2 (proline rich transmembrane protein 2)
- GPR55 (G protein-coupled receptor 55)

Gene set: Inflammatory pain
